Experiment (factor, cell type, genome): CTCF MAMMARYEPITHELIALCELL HG19
Species: Homo sapiens
Database: ChEA3, ENCODE ChIP-seq library
Content: genes bound by the factor in one ENCODE ChIP-seq experiment

Putative targets (2306):
LRRC8C, PCDHGA3, ZC3H7A, SCN2A, IER3, LRIF1, TUBG1, DCTN1, CDC14B, UTP6, PPIL3, DYNLL1, GOSR1, CCDC144A, SNORD59A, ZSCAN21, UTP3, PLPP3, CIDEB, TMEM11, SRSF9, RPS17, PKP1, MDP1, SGK1,
DAGLA, TMEM106A, SLC25A51, SHC4, MYO1B, MIR3199-2, MCM3, NMB, CD80, SYNRG, PTGR2, SMCP, TERF2, RHOC, SLC2A11, BCRP2, EXOG, IVNS1ABP, YTHDF2, PLCB3, FOSL2, ZNF594, INTS3, SLCO4C1, SRSF3,
CLDN1, PRPF18, AP4B1, BTBD7, CSDE1, TLCD1, CAPN5, OTUD7B, MRPL57, FNTB, KLHDC2, DFFB, DDOST, CCDC144BP, RSPH3, ZNF398, VPS45, SRSF8, AURKAIP1, LINC00240, MDC1, CYB561, WRAP73, NDUFC2-KCTD14, RCAN2,
ZCCHC9, SOX13, TRIB3, PIP5K1C, MARVELD2, FAM50B, SLC19A1, INPP5E, UNC50, SLC22A17, AKAP1, ATP7A, DHX8, LPIN3, REPS1, ULK3, ATP10D, CEP126, SAE1, ELL, GFM1, SFR1, CAPZA2, USP15, FBXL8,
FBXO38, PMPCB, CRKL, FOXN2, SNORD111B, GALNT18, STEAP1B, TMEM219, ITPRIPL2, NPHP4, ZNF337, ANKRD2, FARP1, DOCK8, AGAP2, MMP17, GABPB2, ZSCAN25, AQR, ASB13, ADRA1B, SETDB1, HSPA2, DAPK3, CT62,
SATL1, APOBEC3C, TRAF1, PCNA, PRDM1, MTMR6, PTPRU, COX6A1, MYLIP, ZNRF2, FHIP2A, CCDC83, EPM2AIP1, KIAA1549, INTS1, SEPTIN7P2, RTN4R, ARL2-SNX15, TMEM184A, ZRANB2, NCSTN, ACOX3, PTPRK, C2CD5, TOMM22,
TOGARAM1, GRK4, ELMOD2, ABCD4, PRDX5, KCNJ6, PSMD6, SPECC1L, UBXN4, PRSS21, ZDHHC8BP, FAF1, RNF135, UBAC2, CD274, TMT1B, SLC25A22, TSFM, ZNF503, PTPRE, TAF12, LPGAT1, ECD, CXCR1, MIR4521,
EZR, KNL1, EI24, FAM66B, HERC5, SKIC3, PARP3, STX10, PTPN13, GOLIM4, MOB3A, RADIL, MRPL39, PSMC4, PNPLA4, BARX2, TRMT44, HOMER3, COQ2, PEX1, LRIG2, SLC16A1, PCDHGA2, STX16-NPEPL1, ANTXR1,
C2CD4A, PSMA3-AS1, WDR62, CHMP5, BORCS5, ABCB10, RERE, NDUFV1, NR2C1, RORA, RCC2, NADK2, ZNF266, ALDH16A1, ZNF221, RARS1, HPCA, NCOA5, ZNF697, ESM1, OAT, AANAT, COX15, GPD1, RAD51D,
MNMIP1, ZDHHC6, DPY19L1, ACTR6, NCOA3, ADAMTS17, ANKRD39, ADGRG6, HPD, SETBP1, KRT17, MYC, STAG2, ZNF555, TMEM222, CUX1, R3HCC1, PRKAA1, CDK5RAP3, COG6, REXO2, PARP1, NCOA4, ADAM17, LRRC71,
TAB1, GSTP1, RNF146, BOLA3, EML5, MND1, RNF39, GPR156, LINC00482, FAM149B1, TGFA, SOCS5, VPS25, FMNL2, GALNT4, MANBA, ALPL, LMBRD1, SRSF4, GEMIN4, ADORA2B, FBXO7, SPRED2, N4BP2L2, NR2E1,
CDCA8, NCBP2, SLC37A4, SLC5A10, DCLK1, PIBF1, COL16A1, RAB11A, FASN, C1S, KRT15, NBL1, ZNF268, CYP4V2, PPIL4, KDELR1, PIGO, STOML1, EIPR1, PTGS2, LMO1, RBM15B, RPL5, FDX1, WDR18,
MACC1, PDE5A, PCDHA3, MAPKAPK3, MRPL16, C1QBP, HSD17B11, PAIP2, RPP40, WDR70, RND3, SULF2, KIF21A, SNX16, RFC2, CCZ1B, RNF224, CD8A, ZMYND12, PARL, PAXBP1, UBE2Q2P1, ZNF619, PCDHB12, ATP13A1,
SNRPD1, CREM, DAZAP2, P2RY1, ZNF25, ARSK, OSBPL10, ZNF502, SLC13A2, GNAI1, CDH11, EEF1AKMT2, C1R, NUP43, MATN4, BBS10, EID2B, AP2A2, RBM34, GATB, RGMB, ZNF611, OAF, LAMTOR1, TMC7,
KHDC1, ARPC1A, MFSD6L, DMAC2, PEG10, PYROXD1, SCAF11, FRG1BP, GPER1, FXR1, ABCD2, PRCD, GTF2H2C, ZNF638, ARHGAP40, DPH7, PELI1, RPL36, KIAA0040, SACK1B, XTBD1, KCTD14, PFKFB2, MOB2, PCM1,
TLE3, GDPD1, VPS36, DPH3, TTC7B, SEC22C, EIF2S1, MRPL42, IFI35, CASP3, PRDM4, YTHDC2, ECI1, TUFM, ZNF417, SOCS2, TSPAN16, FAM32A, CA13, POU2F1, MEAF6, PHKG1, OVCA2, KCNF1, PKN2,
SLC20A1, PDAP1, NDUFB10, RNF214, POPDC1, ILK, GLIPR1L2, GALNT14, NOL3, NT5C, MIR2277, LXN, SFN, MIEN1, MESTIT1, ABI1, SNHG20, CCN1, SNORD32A, RHOB, MIR1915, PDE4A, LMBR1L, NCOR1, GAA,
CLU, APP, UNC13B, LIMA1, CBLN2, MIR449C, ROR1, HYKK, CATSPERG, ECHDC2, SPOCK1, PLXNB3, SLC9A8, ATP12A, SPATS2, HOXC10, PSMG2, MTDH, UBE2L6, MIMS1, FRMD4B, CGRRF1, SMPDL3B, TOM1, MAT1A,
SYNE2, SYT7, SMARCC2, BRMS1, RBM45, RAPGEF3, EIF4A3, CRLF3, SNORA17A, FAM3C, ITGB3, HMOX1, PRPSAP1, BRWD3, TFAM, PCDHGB2, COMMD2, CCDC149, SRSF10, WDR41, RSAD1, TP53BP1, IKZF3, FBXO41, MAN2C1,
ST6GALNAC2, BRD7, FAM168A, MIR22, AMIGO3, RPIA, FAF2, PRSS30P, USP38, AARS2, GATAD1, EIF2B4, ZNF785, DIRC3, ZNF548, TNFRSF10A, SLC37A2, INPP4A, PLEKHG2, CDKN2B, CHST11, NPPC, TMX4, ZNF468, IFT81,
POLR2J, NMT2, HS1BP3, HSD3B7, THAP2, MED17, FAM171B, LAMC2, PSMD11, RPL26L1, RNF144A, ACBD5, MPND, CADM1, SRGAP3, MAN2A1, SLC50A1, OTUD3, IWS1, MIR1322, KDELR3, SLC25A4, U2AF2, XYLB, HMGN4,
RERG, SELENOM, SGPL1, PCDHGB3, HMGN1, PPCS, RHOT1, METAP1, SLC26A6, MIF4GD, MRPS30, PDRG1, COMMD8, SCO2, SETDB2, DPP8, PCDHGA6, LOH12CR2, CPE, TBC1D25, STAU2, POLR1F, ARMCX5-GPRASP2, GYS1, TTC33,
KRI1, SPTB, USP51, IFFO1, HACL1, UBQLN2, RNF216, NDUFAF4, EXOSC3, ABCC10, SDC1, TAF1C, SVIL, STK4, IKBIP, TSSK6, ATP6V1C1, NIPAL3, DYNLT2, BCL7C, NGFR, PIERCE2, ATXN3, SIPA1, GUK1,
KDM3B, YJU2, TNFSF13B, FSD1L, ALG10B, ODAD3, RUBCN, SOS1, ZFP36L1, NSMCE1, ARRDC3, TAMM41, TOMM20L, PCDHGA4, DHX34, ARL4A, TUBBP5, ZNF354B, TMOD4, NOL7, DSTYK, EIF2D, TMEM175, MED12L, ADAMTSL5,
PARP10, H2BC14, NIPSNAP2, RRP8, KIF20B, GRIK4, EIF5B, ATG16L2, RBM17, RNF216P1, MIS18BP1, POLM, B3GLCT, FAM225B, RNF217-AS1, ABCE1, GPX8, PSMD8, KCNH1, ZBBX, COG3, KLHL24, NOB1, ARHGEF16, STEAP1,
RRP1B, ABHD3, LIX1, CARD8-AS1, ZBTB8A, SYCE3, HYCC1, FANCI, PCDHA8, NDUFB9, ZNF559-ZNF177, POLR2J3, CDC42SE1, BIRC3, BICRA, TNIP3, ZNF696, OS9, TAF13, CCDC87, DENND4B, DNMT3A, CPEB3, CCDC144NL, ZNF77,
CXCL2, HCG11, CRYZ, AMDHD1, CYP51A1, CTSC, F2R, NIF3L1, OSGEPL1, PRSS48, AFF1, MORF4L2, SLC44A3, VPS13D, SRRM3, GRPR, MICAL1, FXN, ARHGAP22, PCDHA6, TOX4, KCNT1, CDK11A, SLC6A6, RBM19,
FA2H, DOP1A, ACKR3, SGTA, SLC14A2, GJB4, ATP5MK, PIGW, KIF27, ABCA17P, THYN1, HELQ, ATN1, TLR6, CLTB, PANK2, TSPAN6, RGPD8, MAPT, EPHA1, TNFRSF10B, IER2, MOB3B, RPS3A, ZNF600,
PRTFDC1, MAP2K1, GOLM1, RPS26, ZNF462, ZNF765, EXOSC6, CISH, TLL2, TUBGCP6, SPOPL, GDE1, PIR, FAM225A, MAPK1IP1L, DDX55, STIM2, RRAGA, UNC79, VEZT, PCGF5, PSMB4, DECR2, MAT2B, LINC00475,
CSK, SORCS2, BAG1, CAB39L, PPARD, PRMT7, SCAI, SARAF, MEGF8, TIMCC, SEMA3C, ZNF256, TXNRD1, TUBA4A, MMP14, BTBD18, FNDC1, PRICKLE2, APBB2, RETREG2, GNPTAB, TMEM116, MTHFD1L, EIF3D, RPRM,
HNRNPUL1, IGF1R, VPS18, COIL, EDN1, IFT46, RMRP, CGB1, RAB12, ADK, CETN4P, ITGA6, CHD9, RSL24D1, ARL8B, MAP4K5, AQP3, PDCL3, TUT1, AOX1, CDK20, ZNF746, RNF152, TFRC, BIRC2,
COQ10A, PDGFD, IRAK2, LRRTM3, DHTKD1, HSCB, EMP2, LEO1, SLC16A9, CHMP6, CASP10, RSF1, HOXA1, RP9, EPB41L4A-AS1, RPSA, MCIDAS, CRBN, ZSWIM7, ALG13, ACBD6, RSPO2, TMED3, IMPDH2, TMEM170A,
BACE1, DYNC2I1, TTLL4, FAM111A, GUCY2EP, ATP6V0D1, COBLL1, WIPF2, RAB21, PCDHAC1, ASB8, SEC24B, ACTL8, IBA57, KIFAP3, SORL1, RPL11, DET1, ANXA7, ARL6, HS3ST3B1, NDST3, TLR10, CEBPA, RUFY2,
SPAST, NBPF10, GLIPR1L1, QRICH1, EXD1, ADSL, CCBE1, SECISBP2L, ZNF419, ERCC6, PGAM1, NUP205, BATF2, MPZL2, PCDHGA11, FIBP, AGAP2-AS1, KCNIP2, LIN7B, ERCC6L2-AS1, IFIH1, ZNF777, TYSND1, ANP32B, HTR1E,
FIG4, CASTOR3P, TBC1D20, TMEM272, SLC2A8, STXBP3, NDUFB7, DNMBP, RBM47, DGCR5, FGF9, ENDOG, SLC48A1, ZNF346, TRAPPC6A, ATP5ME, GNAS, ZCCHC3, GHITM, ALAD, TMC4, QDPR, KLK5, YDJC, GGACT,
ASB6, ZNF180, TNIP2, PPP1R37, LUC7L2, CREB5, SUGT1P3, KIAA1191, ALCAM, KDM1A, PCDHGB7, PBLD, HADHA, RUSC2, FUNDC1, MAP3K6, WDR33, VPS37A, CLUL1, TM7SF3, ANK3, ZMIZ1, POLR3B, ACTL10, ZNF860,
ZNF701, METTL6, CIB2, NCAPD2, HAUS6, UBAC1, MAP7, ITGA1, PRR16, MAML2, PSTPIP2, FYN, CLUHP3, HS3ST1, MLH1, RBBP6, SNAR-C3, TMEM131L, NBN, SLC61A1, HLCS, APBB1, RINT1, MKS1, SPATA20,
USPL1, PPP1R14A, TMEM242, RGPD5, IMP4, WDFY3-AS2, PAH, MCM3AP-AS1, OLFML3, ASF1A, TRPC4AP, QRFPR, TCTN3, KLF10, HECTD2, BCAR3, SCARNA2, UNC5B, RHOJ, HLA-H, DYNC2H1, ENTPD3, ZFP64, ZNF551, POLR2H,
MED11, MILIP, ZC3H7B, SLC29A3, HTR7, BCO2, B3GALT4, CXADR, MED25, INKA2, OXTR, A2ML1, SNAPIN, MIR4783, NOM1, PPIF, NDUFAB1, ARMC10, CDC123, PERP, ITGB4, SCAP, PPP1CA, MARCHF5, ZNF789,
HSD17B6, TMED1, KRT7, ACYP2, BEND3, KY, RAB25, RTN3, GULP1, GNPDA2, TAFA2, INSYN2B, NOXA1, PCDHB3, FXR2, ZNF114, FGFBP2, TWSG1, LRR1, POLH, TM4SF1, ZNF148, HSF2BP, ZC3H10, MRPL58,
BTD, MBD2, RBM24, SH3GL1, NEK5, RBM10, FBXL9P, RCOR2, DEFB123, GSTA4, GLOD5, RPP14, RANGAP1, GINS4, EPM2A, MIR130A, BOD1L1, LZIC, FBLN1, SYNPO2, FCHO2, KLHL42, TOPORS, IFT38, ASNSD1,
SRXN1, GPKOW, MT1DP, PIN1, CSPP1, ZNHIT2, TSLIG3C, KHK, UBTD2, PARP14, DPP9, MATK, GAMT, PHLDA1, PTPRM, PINK1, BMF, SPATS2L, ZDHHC16, MBTPS1, METTL2A, PRAME, RDH16, VIRMA, TMED8,
WDR82, ELOVL2, IARS1, TRADD, ZNF843, TONSL, BTC, FSCN3, USP2, LRRC8C-DT, MIR155HG, RNF6, PSMD13, PRKAB1, SLC16A14, IGBP1, PTPN9, CFAP251, MARCHF7, TRMT2A, NEDD4, COMMD6, CDS2, EPB41L2, PRR23C,
ULBP1, NDUFA7, TK1, ASIC1, GRIN3B, CGB2, MTMR9, GPR37L1, E2F1, CNNM4, NFASC, SF3A3, OCRL, KIF22, ECE2, USP42, HAPLN2, SLC25A44, TMEM221, APBA3, IER3IP1, NFU1, SPEF2, NOL9, ERMN,
LINC00466, CILK1, ZSCAN12, U2AF1, HSPA4L, CEP120, PXN, GDF6, CDC73, CIAO3, ETS2, C1RL, PRIMPOL, ANXA5, ODAD4, EHD3, PKNOX2, MAPKBP1, CAV1, SERPINB1, SPOCD1, ABTB3, NSG2, BDH2, PAK6,
PGBD2, ACP2, CFAP58, ICA1L, PISD, ARPC3, COL14A1, SNX10, PRIM2, ERICH6, QSER1, POLR2C, MED20, PLEKHG4, MPPED2, CAPN7, SLC39A1, RAB9A, ASNS, TSC2, CDKN2D, HDDC3, MALL, DDX21, MRM1,
LAMB2, RNLS, SEC62, ITM2C, TFIP11, PCDHA13, MAPK8IP3, EOMES, UBXN2B, MRPL17, CT45A6, PCDHGC3, SLC25A45, CEP20, GTF2H2C_2, FBXO42, KCTD18, NDUFA8, GTSE1, SAMHD1, RNF220, ZNRD2, INPP5F, MRGPRF, IQGAP2,
POLR2D, KAT5, P4HA1, ALOXE3, ANKRD20A11P, AUH, SGCE, PDSS2, PLEKHJ1, GUSBP4, MAPK14, TOMM7, SPRY4, AGPS, ZFYVE19, FRS3, XKR8, PTPRD, SUGT1, MIRLET7D, EXTL3, SYNM, CEP135, PPP2CB, ADPRS,
TUBB2A, PDS5B, CHAC2, NECAP2, PCDHGA9, SCG2, NCKIPSD, KIFBP, TMEM208, TBX1, MYO5B, PYGO2, RIDA, ERCC5, CPNE4, PTP4A2, NRG2, LYRM2, FTSJ3, HIC1, FBXO43, PRR23B, EIF4EBP3, ZNF814, BAK1,
FAM193B, PAK1, PPP6C, SLC25A37, DDX10, IL12A, COL6A4P1, IFI6, CAMTA2, UBFD1, DHRS7, YKT6, SLC35A1, GPCPD1, DEF8, COG2, UBQLN4, ZCCHC4, PF4V1, FRA10AC1, MMP10, DYM, CMPK1, ATF7IP, RSBN1L,
PPM1F, METTL5, FGD6, ABCA15P, ALKBH2, DIP2B, SRBD1, TIMM8B, PCDHB13, CATSPERT, TCERG1, PRKCQ, PCDHA4, B4GALT3, RPL26, PON3, RAI1, MRPL38, PLPP6, CASK, MRPS5, TDP2, GGCX, LRRC59, ANKRD52,
RBM18, EPN3, TIPRL, UBA6-DT, CAD, TRAPPC12, CCDC163, HM13, MIR152, LRRC36, CD24, TNFAIP3, KLHL27, DCC, ZC4H2, TPTE2P6, ANKRD44, H3C11, USP32, CDC37L1, ZNF691, LINC00254, SKIL, MAU2, RUFY4,
FLNB, DIS3, ZNF767P, FLRT3, FBXO9, PARM1, ZC3H13, DENND6B, CCDC7, TGM2, ROM1, HAX1, MB, CNNM3, RNU4ATAC, SLC35B2, RNF150, KIZ, BTBD17, NOL11, RFK, MIPEP, LSM11, GUCY1B1, ZNF627,
MIR3939, HYCC2, SLC25A48, H3C2, UQCRC1, FBXL13, CAGE1, TADA1, OCIAD2, ABHD6, PUS7L, RHBDD2, SH3BGRL3, ARHGDIA, ERMP1, CYB5R4, CEMIP, LCE3A, EIF3G, ABCA7, U2AF1L4, IL1RAP, P2RY2, ARV1, AFDN,
GUCY1B2, RALGAPB, PLRG1, MMAA, GIN1, MPI, FADS1, ACOT13, ARB2A, TMEM134, B4GALNT1, CAMK2D, EDN2, STEAP2, SDHAP3, CATSPERD, BECN1, PCNX1, MED23, TP53I11, HINT3, CPNE3, ATMIN, SLC9A4, SNAR-G2,
KCNV1, CCDC59, GSTZ1, RELT, TTPAL, SLC19A2, TDRD7, RRP12, SRP9, MINDY2, CERS5, STAM2, TRIM59, CERCAM, CNEP1R1, ATG7, SLC7A6OS, TMEM69, RRS1, TGFBI, CUL5, NFKBIL1, ZNF544, EXOSC1, F5,
CYB561D1, TNIK, SNORD25, ABCB7, ERLIN2, PALM3, TMEM192, ANKRD63, CNOT8, MBTPS2, ABCA3, MIR330, MUS81, KCNK5, RWDD3, TPST1, TNFRSF21, CALHM5, CEMIP2, REEP5, MRPS2, ARID4A, TNFRSF11A, MYH7B, TLR1,
GNB1L, TIPARP, SGCZ, SNHG1, TMEM65, SAAL1, NSD3, GTF2F1, DMAP1, NLE1, TYMS, BCAT2, SLC30A5, PCDH15, TAFA4, GDF15, DOCK6, SVIP, ATAD2B, PRPF40B, SNORD1C, PRDX3, WRNIP1, CLPP, PTP4A1,
FAM161B, RCOR3, DCLRE1B, FBXO34, RAPGEF6, PCDHB15, TPH2, KRR1, MREG, SNORD42B, RNF141, ARF4, ZNF568, NOP10, BICDL3P, CIRBP-AS1, ARHGAP11A, ADAP1, IPO9, LIN54, NCKAP1, CDC16, SNX19, ACCS, PTPN18,
DDX47, RBM26-AS1, ZNF560, TMEM107, MED4, TPGS2, PMVK, EMC9, SLC6A15, SYPL1, DENND1B, IRF9, CLDN6, POFUT1, CRYBB2P1, IGSF9, NSMCE4A, MYSM1, CBLC, ZNF140, PCDHB14, ARSA, RPL10A, OMA1, EPHB1,
TBL2, KHDC4, CCNL2, SDHD, TM2D3, TRAM1, NCEH1, PCDHB2, MORN4, AKR1B1, PALM2AKAP2, CLCF1, EHD2, PUDP, FAM43A, SLC38A4, PIK3R5, RAB6A, TEX261, AADAT, NAPB, SNX18, SNORA52, CXCL3, TNFRSF10D,
RAX, PRELP, SPRYD7, XRN2, ADCK5, CNIH1, POLR3E, ROR2, MZT2A, ZBTB45, RPL38, CHCHD5, GGT7, ZNF48, FIBCD1, ANKRD31, COPS8, DAB2, DTD1, ZNF219, CHEK2, NUS1, NSUN6, SREK1IP1, SLC7A11,
RMDN1, RASGRP1, SEPTIN9, POFUT3, TBC1D14, SNRPE, ZDHHC5, DBNDD1, PCDHB18P, EME2, TOMM6, NXF1, MELTF-AS1, BCL2L1, ZBTB11, RIMS1, MACROH2A2, COX7B, RIF1, GAB1, TMEM63A, KAT6B, KITLG, WFDC10A, MLLT11,
NAA80, HSPH1, THOC2, RABGGTA, FBXO46, IL15RA, DEFB1, ST3GAL5, INO80D, UBR2, GPATCH2, ZNF554, AP4E1, DHRS11, SNAR-I, PPOX, LIMK2, ADAMTSL4, CPSF1, PIGH, ACAD8, PRKCH, HAUS7, MICAL3, AMFR,
GMFB, PPIL6, RETREG3, THOC5, SLC25A5-AS1, MOB1B, ATP6V0E2, GRAMD1C, GAPVD1, BACH2, GBA1, CELF1, BACE2, PSMD9, H4C5, SNORD50A, ZNF433, ROMO1, LMTK2, OGFRL1, BAMBI, AAMP, CCDC6, ATP1A1, LIN9,
LRRC8A, KRTCAP2, SGSM3, NABP2, GTPBP10, SYS1-DBNDD2, PCGEM1, HOOK2, CNKSR1, TRAF6, BCAS4, TSEN2, ANKH, PODNL1, KIF9-AS1, TUBGCP5, UQCRQ, CATSPER4, NXPH3, TNR, RWDD4, SLC38A11, MDM2, NFKBIA, PRRC2C,
TMEM255B, PRECSIT, PCDHGA7, POLR2J4, STARD10, CC2D1B, UBE3D, BNIP3L, CCND1, MS4A15, HIVEP3, SNHG11, TLR2, PLEKHA8P1, WDR5B, CBR4, FAM76A, OXR1, ZNF593, NHLRC1, ITPK1, PAN2, CASP2, POMT2, ANKIB1,
FAM47E-STBD1, EXT2, OR2L13, ISOC1, ANXA2P2, GPR160, UBR7, MRPL23, NDUFB11, ZNF805, PSMD3, CAMK4, HIBCH, TACR1, N4BP2, IPO13, COA5, KCNK6, PIK3IP1, SRF, DNAJC11, BNIP1, CNPY1, MTERF1, CNOT7,
KCTD8, ALG5, LCE1E, CKAP2, SPINK2, CR2, ZNF589, MIR197, SLC25A18, SLC31A2, MEST, HBEGF, ANKS6, DENR, PRKCG, TMEM44, ANO3, TCAM1P, MYBL1, LIF, ZFAND5, IFI27L2, DEF6, RBM7, CCDC142,
SDHA, BOLA3-DT, LONP1, IRAK4, SMPD2, RNF144B, TMBIM4, ADAMTS1, TBPL1, CDK17, ATG16L1, VPS37D, ATXN7L1, SUPT7L, ARF6, TRAPPC5, DDX46, TMEM128, PKN3, CELF5, GOT2, LNX1, TEN1, MBLAC2, MKNK2,
PHAX, GATA6, ZNF607, MLLT10P1, COG8, TRAF4, PLK2, BLM, CCDC127, IZUMO4, EHD1, FITM2, BCAS2, APOO, ZMYM6, ZNF674, PPM1K, MAP4K2, SAMD10, ADSS2, NUDT17, P4HTM, NTRK2, PLEKHG3, UBE2O,
LIN7C, FGFR4, SLITRK6, KLHL28, HIF1AN, ADRM1, MYD88, DCAF17, COMTD1, ATAD1, NKIRAS1, EAF1, RALGAPA1, EEF2K, TGFB2, TP53RK, AFMID, UBA6, SIRT4, FOXA3, SPRYD4, MYO18A, DUSP18, HMGB3P1, CAPN1,
TPPP3, ZNF425, GREB1L, SLC27A2, HEBP2, TMEM18, MCM10, TRIM3, MAP3K20, ZNF34, GSS, SIRT3, RAB3IP, CYB5B, PPP1CB, NPY1R, TUBA1C, ZNF212, SUPT3H, ADGRG3, STX16, RHOT2, JAK2, PPME1, NAA20,
FTCDNL1, DIAPH1, RBPJL, PXYLP1, KLHL3, CASP7, CRACR2A, OSBPL6, CIITA, TMEM51, TMEM201, RPGR, CRPPA, ALG3, ABLIM3, GUSBP1, MTIF2, PCBP2, CALB2, SELL, FAM66C, FRG1, STAG1, PCDHA12, NUDT3,
PIGC, AGFG1, POLR3A, PAFAH2, NEURL3, TPD52L1, ABR, PSMB7, GMPS, RRP1, DNLZ, NUCB1, PDS5A, VPS13C, KCTD6, MELTF, SNX3, METTL2B, FBXO6, XPR1, TMBIM6, ATM, NR4A3, TADA2B, CCR1,
DHRS13, ZNF319, RPS15, THUMPD1, SRRT, NDC1, CORO1C, CDC27, ZYG11A, ARL2, HOTAIRM1, ATP6V1D, TFAP4, HCAR1, KRIT1, CYRIB, SERGEF, NDUFC2, PDLIM1, KCNJ11, GALNT11, TNS4, SYS1, CDCA7, ACBD7,
SEC14L1, ADRB3, MRPS33, ARMC5, GOLPH3L, ZNF761, AK9, ZNF783, UTP23, RP9P, VPS8, BPTF, MAP2, TCTN1, SCO1, CREG2, RANBP6, TRPT1, TBX3, YME1L1, RPS4X, RASGEF1C, TRIP4, ZNF280C, HMSD,
ESYT1, CDC25B, ELL3, GPRC5A, VTA1, BPGM, AGO1, MAST1, CCDC88A, DDX6, ABCA2, VPS13A, CREB3L4, CSTF3, RPL36A-HNRNPH2, ERBB3, UFL1, TMEM106C, ERP29, SMARCD1, PDCD11, B3GALNT2, RAB8A, RAB14, CENPA,
SCN3A, STX3, CEBPB, SH3GLB1, SV2B, CAMLG, ESR1, SEMA3E, GLTP, EP300, ANO6, PTK2, ISG20, TSC22D3, SCAF8, SLC25A38, CCDC63, KBTBD2, PRKAB2, TIPARP-AS1, RPL36A, NCAPH2, ZNF829, GABPA, ALG10,
PCCB, NMU, SPG11, ESS2, SLC36A1, ZDHHC18, SNX2, RGS7BP, LAMC3, FBXW5, MARCHF3, TTC5, BBS5, RPL24, KRTCAP3, BBS12, STYK1, EP400, SLC60A2, IFT74, TMTC4, CDC42BPG, ASAH1, RBPJ, ZNF3,
EIF3F, ZNF620, GSTM4, HBQ1, GYG1, DUSP12, DUSP11, ZNF772, SUFU, FBXO4, RPS20, SFI1, GGNBP1, CEP104, CCDC144CP, C1QL4, CEP85, ENOSF1, ZNF512, VCF2, DOC2GP, SNX17, EML3, H4C4, FRMD5,
GALT, RPRD2, LRATD2, INHBA, RAB24, HADHB, API5, SNHG7, ITGA10, PLEKHA6, KCNA4, AGBL3, MIR100HG, SSBP4, NDUFA6, TIGD4, SLC35B4, SGF29, NAE1, LIN37, RAB32, RBM39, RPRML, NDUFB3, ZNF671,
KYAT1, INSIG2, SEPTIN2, ANKRD10, RPL3, CALCRL, SACK1D, PHTF2, TRMT10B, MIR1281, GCLM, HOXA5, SPECC1, ICE2, MYOM3, HSBP1L1, DDX20, SWAP70, FZD5, SAV1, NME1-NME2, MIR663A, MAT2A, TMCO6, EPRS1,
PCDHB7, EDEM2, NLRX1, HIVEP2, PEX5L, SEMA6A, HSPA14, ZNF341, ANKRD46, ZFP62, FAM131C, TRAPPC3, RNF43, SEMA3G, CD82, TSR2, RHCG, ANKRD20A5P, FAM133B, HEXIM2, MZT2B, PCDHGA12, MYH10, PSD3, LAMTOR5,
TMEM150A, GEM, SNX9, ANKRD6, CES3, SELENOT, CISD3, PCP4, DPYSL3, RPS19, EID2, GLB1L3, ZNF260, FLT3LG, MRPL34, ZKSCAN5, PCTP, UBL7, TINF2, SNAPC5, CCDC90B, KRT20, MAP6D1, HINT1, ZDHHC1,
GEMIN7, ARG2, SNAR-G1, AP3M2, STIP1, MIR23A, PSMC3IP, USP25, SLC1A4, IRAG1-AS1, TRAPPC11, ELOVL7, PRSS50, MYOF, TMC5, PPP1R7, JADE1, ALDH7A1, KCTD19, NTHL1, COQ10B, MIR3199-1, TRIOBP, ZNF282, THAP8,
COPS4, RPLP0, LRRC4C, BOLL, TEN1-CDK3, TBC1D22A, ABHD8, FAM171A2, C2CD3, ZNF565, PARK7, PCDHGB1, ACVR1C, NDST2, TDRKH, OLFML2A, ANKRD18DP, FAM162A, PPP4R3B, FAM8A1, FYTTD1, EXD3, NUDT22, TBCE, PFDN4,
PCSK5, SH3PXD2A, TMBIM1, RGS9, ZFAND4, SETD1A, EIF1B-AS1, KANK1, ZNF582, DGAT1, CHD1L, HYAL3, DESI2, NME1, ZNF702P, PPA2, SLC13A5, AXIN1, DECR1, PHC3, FAM124A, EARS2, NFS1, PPIH, RFT1,
DTWD2, TNS3, PCDHA10, ZNF354A, TIRAP, TCHP, ZEB2, RAB2B, IL6R, TIAM1, SSBP1, PCDHB5, HCN3, TAF1B, ZNF648, UBR3, AAAS, ZNHIT6, ZNF786, KIAA1328, GJC3, WDR19, PABPC4, VPS4A, AHCYL1,
ODAD1, TIMP2, ASCC2, ALKBH5, NEFL, TOR2A, RNF123, RPL27A, EFHD1, NIP7, CARM1, PDZD9, CTR9, RPL22L1, SCNN1G, ADD2, GRWD1, H4C3, EDAR, SCRN2, TBC1D9B, RUBCNL, PRPF6, PCDHB10, RBM48,
CLOCK, WARS2, UTP25, ESPL1, TMCO1, DRAM1, BYSL, CSRNP3, USP21, MIR3185, MEX3C, ZBTB39, STARD7, CAB39, LUZP1, WIF1, ATP6V0B, ZNF585B, H1-1, CCPG1, NT5DC1, CENPB, DRC2, ATP6V1G2, TPTE2P1,
NMUR1, FXYD7, MARS1, GRK2, TRIM29, YLPM1, ZNF438, GTPBP8, LTB4R2, STARD3, LRAT, NOC3L, PRMT3, TARS2, SCAMP1, DNM1, USP4, RNF7, MOGS, FAM199X, SGPP1, SPTBN5, SLAIN2, ZBTB33, DDX18,
EIF1B, KAT2B, MYO1D, POLDIP3, TMEM184C, FUCA1
